# CRANIAL NERVE DISEASE

Organism: Homo sapiens
Source: Enrichr library Jensen DISEASES Curated 2025
Set type: genes associated with a disease
Resource: http://diseases.jensenlab.org/

Genes (11):
- NDUFS2 (NADH:ubiquinone oxidoreductase core subunit S2)
- CHN1 (chimerin 1)
- TUBB3 (tubulin beta 3 class III)
- OPA3 (outer mitochondrial membrane lipid metabolism regulator OPA3)
- DNAJC30 (DnaJ heat shock protein family (Hsp40) member C30)
- MAFB (MAF bZIP transcription factor B)
- TUBB2B (tubulin beta 2B class IIb)
- FRMD7 (FERM domain containing 7)
- KIF21A (kinesin family member 21A)
- PHOX2A (paired like homeobox 2A)
- PRICKLE3 (prickle planar cell polarity protein 3)
